Organism: Arabidopsis thaliana
Source: Gene Ontology annotations
Aspect: cellular component
Evidence codes: IEA electronic annotation

Genes annotated directly: part of, IEA (14):
- AT2G16510 (ATPase, F0/V0 complex, subunit C protein)
- AT2G25610 (ATPase, F0/V0 complex, subunit C protein)
- AT3G28710 (ATPase, V0/A0 complex, subunit C/D)
- AT3G28715 (ATPase, V0/A0 complex, subunit C/D)
- AT4G26710 (ATPase, V0 complex, subunit E)
- AT4G32530 (ATPase, F0/V0 complex, subunit C protein)
- AT5G55290 (ATPase, V0 complex, subunit E)
- AVA-P1 (ATPase, F0/V0 complex, subunit C protein)
- AVA-P2 (ATPase, F0/V0 complex, subunit C protein)
- AVA-P4 (vacuolar H+-pumping ATPase 16 kDa proteolipid subunit 4)
- VHA-A1 (vacuolar proton ATPase A1)
- VHA-A2 (vacuolar proton ATPase A2)
- VHA-A3 (vacuolar proton ATPase A3)
- VHA-C3 (vacuolar-type H[+]-ATPase C3)

GO term: proton-transporting V-type ATPase, V0 domain
A protein complex that forms part of a proton-transporting V-type ATPase and mediates proton transport across a membrane. The V0 complex consists of at least four different subunits (a,c,d and e); six or more c subunits form a proton-binding rotor ring.
Identifier: GO:0033179
Parent terms: is a proton-transporting two-sector ATPase complex, proton-transporting domain; part of proton-transporting V-type ATPase complex
Child terms with annotated genes: vacuolar proton-transporting V-type ATPase, V0 domain (6)
